# cellular response to electrical stimulus

Organism: Homo sapiens
Source: miEAA, miRPathDB GO Biological process mature

microRNAs (5):
- hsa-miR-29b-3p
- hsa-miR-324-5p
- hsa-miR-494-3p
- hsa-miR-19a-3p
- hsa-miR-29a-3p
